Set: TG(24:0/18:2(9Z,12Z)/18:3(6Z,9Z,12Z))
Species: Homo sapiens
Database: Harmonizome dataset HMDB Metabolites of Enzymes
Link: http://www.hmdb.ca/metabolites/HMDB47375
Set type: metabolite
Association: protein-metabolite associations by manual literature curation
Measurement: association by literature curation

Genes (34):
APOA4, CPT1B, CES1, CETP, APOA5, LPL, CPT2, PLB1, LIPC, MGLL, CD36, LIPE, SLC27A1, P4HB, LIPG, PNPLA4, MOGAT2, APOE, APOA1, CEL, APOC3, LIPF, CPT1A, PNLIP, DGAT2,
DGAT1, APOB, MOGAT1, PNLIPRP1, PNLIPRP2, LIPA, MOGAT3, PNPLA3, MTTP
